Gene list: ZNFX1
Species: Homo sapiens
Database: Enrichr library Enrichr Submissions TF-Gene Coocurrence
Set type: genes that most often occur with a transcription factor in gene lists submitted by users
Resource: http://amp.pharm.mssm.edu/Enrichr

Genes (299):
CSF1, IFI30, MX1, CD68, PPM1K, PKN1, PARP12, BCL6, HMOX1, PMAIP1, IFITM3, PARP9, ATF3, CD44, CXCL11, SP110, NAPSA, TRAF3, PTGS2, NPPC, RNF213, CFB, GBP4, OAS2, TGFBI,
ANXA2, LY6E, IRF9, XAF1, SERPING1, GADD45A, RIGI, CD274, TRIM22, TIPARP, AURKB, MLKL, GBP5, EPSTI1, DUSP5, CEBPB, IRF7, RHOB, RNF19B, SERPINE1, IFI27, DLC1, UBE2L6, FAS, PLAUR,
ZFP36, OASL, ACSL1, NABP1, CTSB, MVP, HSPA8, JAK2, ACTB, TINAGL1, LGALS3, PSMB9, DUSP1, PARP10, PLAC8, PFKFB3, DNAJA1, PSME2, IFI35, CASP1, MCL1, NAMPT, CD47, TAPBP, UBA7,
SLC15A3, TRANK1, SHISA5, NT5C3A, MARCKSL1, ZC3HAV1, IFIH1, RGS2, LDLR, STX11, IFI44, C3, OPTN, PMEPA1, NCOA3, NFKB1, NLRC5, TNFAIP2, IDO1, USP18, TAP2, CTSC, CASP4, THEMIS2, STAT2,
ITM2C, BATF2, IFIT5, SERPINB8, CTDSP2, RTP4, ARRDC3, ZCCHC2, TOR3A, IFITM2, NUB1, TNFSF13B, WARS1, BCL3, MYD88, CXCL16, DHX58, TENT5A, ABCA1, LGALS3BP, TGM2, TRIM56, STAT1, NMI, STAT3,
IER3, NFKBIZ, EIF2AK2, NDRG1, IFI44L, GCH1, ISG20, MXD1, LGMN, TNIP1, FLNA, IFI6, SP100, CD74, IFI16, PSAP, THBS1, PSMB10, SAMD9, TRIM25, VIM, PLK2, TNFRSF1B, RELB, CITED2,
DDR2, OAS1, CD38, APOL6, IFIT1, DDX60, CMPK2, ADAR, HOOK2, HERC6, SPATS2L, SOCS3, TNFAIP3, PNPT1, PML, CDKN1A, PRNP, CCL2, CCL5, MYOF, PLSCR1, LAP3, MYC, KLF4, BST2,
B2M, GADD45B, MAP3K8, ARID5B, SERPINB9, MT2A, MLF2, DUSP6, LRIG1, HOOK1, CLIC4, JUNB, OAS3, POLR1G, TDRD7, SGK1, NUPR1, CASP7, PARP14, PXDN, N4BP1, KLF6, PHF11, PRKCSH, BHLHE40,
CSRNP1, LGALS9, IL6, BTG2, AGRN, ANXA1, RIPK2, SLFN5, HIF1A, LYN, ZBP1, NIBAN1, TMEM140, PIM1, PLEC, SAT1, SLC3A2, FBXO6, ISG15, GBP3, NFKB2, DDX60L, JUN, SDC4, ETS2,
TAP1, SAMD9L, CXCL10, CCND1, HLA-B, DRAM1, SAMHD1, MX2, CFLAR, FOSL2, DPYSL2, RSAD2, PSME1, TNFSF10, FN1, GBP1, TRIM14, EGR1, OGFR, DDIT4, NFKBIA, MOV10, PHLDA1, BIRC3, IL15,
TLR3, DTX3L, AHNAK, PDPK1, IFIT3, HOOK3, SQOR, XRN1, CTSS, EHD4, SOCS1, HELZ2, IFIT2, TRAFD1, GBP2, TRIM21, UNC93B1, MSN, SMIM29, ICAM1, RAB8B, HERC5, ADM, SHFL, IFITM1,
PPP1R15A, BTG1, SQSTM1, SOD2, EFNA2, GRN, SCARB2, IL15RA, EHD1, IRF1, FLNB, PIK3AP1, IRF2, ID3, CCND2, MYH9, NCOA7, TXNIP, ZFP36L1, FOS, HLAE, PSMB8, HLA-A, B4GALT5
